RMED
Caenorhabditis elegans, WormBase anatomy annotations

Ring motor neuron

Identifier: WBbt:0005027
Parent terms: is a RME; is a head neuron; part of anterior ganglion (post)

Genes expressed here (49):
- acr-14 (AcetylCholine Receptor): WBPaper00025141
- add-1 (Adducin-related protein 1;Class II aldolase/adducin N-terminal domain-containing protein): WBPaper00040733
- avr-15 (Ig-like domain-containing protein;Neurotransmitter-gated ion-channel transmembrane domain-containing protein): WBPaper00002920 | enriched, WBPaper00061340; WBPaper00061651; WBPaper00065841
- cam-1 (Tyrosine-protein kinase receptor cam-1): WBPaper00003851; WBPaper00037046 | enriched, WBPaper00061340
- ceh-10 (Homeobox protein ceh-10): WBPaper00002186; WBPaper00040315 | enriched, WBPaper00061340
- ceh-17 (Homeobox protein ceh-17): WBPaper00004283 | enriched, WBPaper00061340
- ceh-24 (Homeobox protein ceh-24): WBPaper00060123 | enriched, WBPaper00061340; WBPaper00061651
- ceh-27 (Homeobox domain-containing protein): WBPaper00060123 | enriched, WBPaper00061340; WBPaper00061651; WBPaper00065841
- ceh-32 (Homeobox protein ceh-32): WBPaper00060123 | enriched, WBPaper00061340; WBPaper00061651; WBPaper00065841
- ceh-44 (Homeobox protein cut-like ceh-44): WBPaper00060123 | enriched, WBPaper00061340
- ceh-48 (One cut domain family member): WBPaper00060123 | enriched, WBPaper00061340
- ceh-5 (Homeobox protein ceh-5): WBPaper00059932 | enriched, WBPaper00061340
- ckr-1 (G-protein coupled receptors family 1 profile domain-containing protein): WBPaper00062141; WBPaper00062494 | enriched, WBPaper00065841
- cwn-2 (Protein Wnt-2): WBPaper00037046
- dop-2 (Dopamine receptor 2): WBPaper00060815 | enriched, WBPaper00065841
- dsh-1 (DiSHevelled related): WBPaper00037046 | enriched, WBPaper00061340 | partial, WBPaper00053739
- exc-7 (RRM domain-containing protein): WBPaper00058767 | enriched, WBPaper00061340
- glr-1 (Glutamate receptor 1): WBPaper00060815 | enriched, WBPaper00061340
- glr-5 (GLutamate Receptor family (AMPA)): WBPaper00004567 | enriched, WBPaper00065841
- gpla-1 (Bursicon): WBPaper00065640 | enriched, WBPaper00061651; WBPaper00065841
- gplb-1 (Glycoprotein hormone subunit beta domain-containing protein): WBPaper00065640
- lin-41 (Protein lin-41): WBPaper00061922
- madd-4 (Protein madd-4): WBPaper00040335 | enriched, WBPaper00061340; WBPaper00061651; WBPaper00065841
- magi-1 (Guanylate kinase;Membrane-associated guanylate kinase, WW and PDZ domain-containing protein 2;PDZ domain-containing protein): WBPaper00034656 | enriched, WBPaper00061340; WBPaper00061651
- mod-1 (Serotonin-gated chloride channel mod-1): WBPaper00041535 | enriched, WBPaper00061340; WBPaper00065841
- msi-1 (RNA-binding protein Musashi homolog 1): WBPaper00045009
- nhr-67 (Nuclear hormone receptor family member nhr-67): WBPaper00035106 | enriched, WBPaper00061340; WBPaper00061651; WBPaper00065841
- nmr-1 (LITAF domain-containing protein): WBPaper00060815 | enriched, WBPaper00065841
- ntr-2 (Nematocin receptor 2): WBPaper00041683; WBPaper00041684 | uncertain, WBPaper00041684
- odr-2 (Homolog of Odr-2 (Two);Protein quiver;Protein sleepless): WBPaper00004498 | enriched, WBPaper00061340; WBPaper00061651; WBPaper00065841
- pdf-1 (Pigment dispersing factor homolog pdf-1): WBPaper00035124
- pdfr-1 (Calcitonin receptor-like protein 1): WBPaper00031656; WBPaper00041718; WBPaper00060815
- rig-4 (Protein sidekick homolog): WBPaper00033047 | enriched, WBPaper00061340; WBPaper00065841
- rig-6 (Contactin rig-6): WBPaper00033047
- sax-3 (Protein sax-3): WBPaper00053739 | enriched, WBPaper00061340 | partial, WBPaper00053739
- ser-2 (G-protein coupled receptors family 1 profile domain-containing protein;Tyramine receptor Ser-2): WBPaper00060815 | enriched, WBPaper00061340; WBPaper00065841
- slt-1 (Slit homolog 1 protein): WBPaper00004900 | enriched, WBPaper00065841
- snf-11 (Transporter): WBPaper00024600; WBPaper00027352; WBPaper00050266 | enriched, WBPaper00061340; WBPaper00061651; WBPaper00065841
- sox-2 (HMG box domain-containing protein;Transcription factor sox-2): WBPaper00047042; WBPaper00048517 | enriched, WBPaper00061340; WBPaper00065841
- sqr-1 (G-protein coupled receptors family 1 profile domain-containing protein;Putative G-protein coupled receptor F59B2.13): WBPaper00002319
- srab-4 (Serpentine Receptor, class AB (Class A-like)): WBPaper00024667
- unc-25 (Glutamate decarboxylase;Glutamate decarboxylase 1): WBPaper00001759; WBPaper00003350; WBPaper00003619; 3 more | enriched, WBPaper00061340; WBPaper00061651; WBPaper00065841
- unc-46 (Lysosome-associated membrane glycoprotein 5): WBPaper00050266; WBPaper00060815 | enriched, WBPaper00061340; WBPaper00061651; WBPaper00065841
- unc-47 (Vesicular GABA transporter): WBPaper00002911; WBPaper00003619; WBPaper00050266 | enriched, WBPaper00061340; WBPaper00061651; WBPaper00065841
- unc-9 (Innexin;Innexin unc-9): WBPaper00034741 | enriched, WBPaper00065841
- vav-1 (Protein vav;Protein vav-1): WBPaper00046036
- wrk-1 (Ig-like domain-containing protein): WBPaper00033047
- zag-1 (Zinc finger E-box-binding homeobox protein zag-1): WBPaper00055360; WBPaper00060123
- zmp-2 (Matrix metalloproteinase-B): uncertain, WBPaper00036427

Genes expressed here: WBPaper00060123 (10):
ceh-100, ceh-21, ceh-30, ceh-38, ceh-39, ceh-41, ceh-58, ceh-74, ceh-82, ceh-88

Genes expressed here: enriched, WBPaper00061340; WBPaper00065841 (51):
T25B9.3, F14F9.5, eva-1, B0198.2, snf-1, F38B6.6, B0563.1, F55C12.4, acr-9, ahr-1, dop-3, ptr-5, Y6B3B.7, vap-1, F26A1.3, C07E3.4, C53C11.5, kal-1, fkh-10, sol-2, daf-37, lgc-52, C50D2.6, fmi-1, nlp-71,
gopc-1, F45E12.6, nuc-1, Y38H6A.5, lim-6, mig-39, tre-3, pes-4, F57C9.6, cfz-2, EGAP1.1, sul-1, flp-5, hot-8, nssp-84, deg-3, cbp-2, frm-3, ace-3, fmil-1, nssp-42, ZC15.10, F36H9.7, alr-1, K01F9.2,
hot-1

Genes expressed here: enriched, WBPaper00061340 (425):
C40A11.4 F59B2.12 tbx-2 eif-2Bbeta spg-20 nssp-60 ver-3 F22E5.7 tsp-7 Y64G10A.7 F22B8.7 ztf-6 ZK287.1 K07F5.17 acr-12 F32D8.15 F45F2.10 unc-40 parg-2 flp-10 fbxb-43 H09G03.1 F39B2.3 glt-1 T10B5.4
bris-1 M7.8 lim-4 K02F2.5 F20H11.4 epac-1 mab-20 K08E7.6 clr-1 feh-1 cdka-1 T04A8.18 F47G4.4 nhr-93 F11C7.2 clec-72 moc-2 F57H12.5 rgs-6 ptrg-1 C46H11.10 nlp-57 lat-1 D2024.5 nhr-228
nssp-6 nlp-4 grd-4 F52G3.1 F21D5.4 pros-1 sorb-1 Y106G6G.2 F18A11.5 F14H3.4 T24D5.2 ace-4 nos-3 ubql-1 scrm-1 nlp-64 ubh-2 F53A2.3 F56F10.2 Y17G7B.22 D2024.1 mina-1 M05D6.3 F26F12.3 unc-41
pqe-1 Y73F8A.5 T28A11.22 syd-1 F42C5.6 B0222.15 T06F4.1 gpa-7 T28H10.1 ZK673.4 F59B8.1 lelo-3 Y54E10BL.3 F38E1.6 F53A2.1 M176.5 sbt-1 frpr-11 rsf-1 cdh-9 bkip-1 cccp-1 pgp-4 str-249 F20H11.1
del-8 pfn-2 slc-17.1 atln-2 gpr-158 tbc-18 T11B7.2 F10E7.9 cln-3.3 pct-1 asp-14 dhhc-2 K09F6.13 T23F6.3 W01A8.2 mec-7 ipla-3 crml-1 C18D1.2 pot-2 F44F1.4 T25D10.4 srh-229 cab-1 klu-1
asp-4 C36B1.11 seld-1 C32B5.7 K02E10.5 his-33 nlp-10 Y73C8B.2 idpp-10 B0511.2 K10C2.12 F32B4.5 twk-7 crim-1 npr-44 nmtn-1 ttr-3 hda-11 tsp-20 taf-10 sdz-10 tbc-7 nrps-1 far-8 Y41C4A.12
ina-1 C40H5.2 ssq-1 Y52B11A.3 T23D8.3 C01A2.1 F54F12.1 Y32H12A.6 C54E10.6 nex-1 blos-9 eat-16 C14A11.6 gogo-1 F36H1.3 T02E1.2 frm-4 C17F4.12 C13F10.5 igcm-4 mab-9 hst-3.2 Y34D9A.8 grd-7 efn-4
C01G5.25 Y106G6G.4 C23H5.11 pitp-1 F16B12.1 usp-33 lron-13 W09G3.8 Y105E8B.6 C11E4.6 mps-2 lim-7 ZK973.11 lin-15A ZC443.4 best-15 Y37E11AL.2 pmp-3 cal-4 unc-1 ZK809.5 ceh-89 hlh-13 clp-9 col-52
F25E5.16 C05C12.1 C32B5.6 B0250.18 scl-2 M117.1 Y50E8A.5 C45B11.8 Y47H10A.4 R09F10.3 atat-2 C11H1.7 nlp-35 tspo-1 imp-3 C14A11.5 rab-37 sdn-1 M60.6 K10C8.4 F32D1.3 R02F2.1 sad-1 cutl-15 ZK1067.4
unc-79 scl-1 snap-1 soap-1 txl-1 F49H12.3 T02E1.8 moc-6 kmo-2 Y71H2B.8 uev-1 fbxb-74 cdh-1 ubc-15 cdh-4 scl-3 K08C7.1 T14B4.8 Y116F11A.3 fbxb-44 clc-7 rab-19 srh-213 cpi-2 ugt-50
F15A4.2 aha-1 coh-1 F48E3.6 C44B11.6 C05G5.5 ZK1010.10 Y40C5A.4 far-1 C16C4.18 Y50D4C.6 ape-1 ptp-2 eri-12 T28D6.4 clc-9 F54E4.3 fbxb-77 C31H5.6 Y41D4A.3 EGAP2.2 str-144 Y43F8C.6 flp-9 egl-46
srh-125 K01A2.4 C45B11.5 dbl-1 C09B7.2 acp-1 dhrr-1 unc-16 lgx-1 K09C8.9 syd-9 C04E7.3 F59B2.9 asm-2 W01C8.5 C05E11.3 gphr-1 Y17D7C.6 T28C6.5 clec-99 gpc-2 Y58A7A.4 lin-10 Y51H4A.1 Y39E4B.6
C31H1.1 lon-2 glb-2 C15H11.11 C39F7.1 fbxc-19 atf-2 T04F8.9 tiam-1 Y43B11AL.1 K09F5.6 sng-1 spig-12 hrg-11.2 C01G5.5 mig-13 K02E2.6 his-73 Y59C2A.1 C43G2.3 F22F4.5 his-41 msa-1 Y58A7A.5 R02D5.1
hrg-10 rcq-5 kri-1 hinf-1 ZK867.2 sfxn-5 pdxk-1 R04B3.2 blos-8 lron-11 col-50 atf-6 pghm-1 sem-4 C31H5.5 C17D12.5 des-2 zmp-5 C10A4.4 F36H1.11 D2005.6 Y48A6C.8 calf-1 F22F1.3 F21F3.6
cnd-1 F25G6.1 ctsa-2 F15G9.1 cgef-1 rpm-1 hil-1 Y92H12BM.1 F40F8.1 C34E11.2 ric-19 Y50D4A.6 unc-73 lrch-1 Y17G9B.11 T05H10.4 jnk-1 F52B10.3 luc-7L3 F28E10.1 ule-2 glo-4 W05H12.2 ccr-4 rab-3
W04B5.2 mig-10 ZK783.7 nrx-1 enu-3.5 T24B8.4 C51E3.9 ZK1290.14 unc-104 ttbk-7 ZC443.2 trpa-2 C10A4.3 dhs-30 rund-1 T23F2.5 C13G3.1 nlr-1 nssp-56 F49H6.5 rabi-1 ben-1 T05B11.7 W01A11.7 F49A5.10
cank-26 hbl-1 marc-4 hil-7 glna-3 ten-1 sli-1 R01H2.7 F38B6.3 str-37 ccdc-149 ZK512.11 F32E10.5 C40A11.6 C32B5.18 C33D9.13 E03H4.8 T05F1.11 lin-2 spe-12 F11C1.7 argn-1 R04E5.8 Y69A2AR.1 fbxb-42

Genes expressed here: enriched, WBPaper00061340; WBPaper00061651; WBPaper00065841 (11):
- egl-21 (Carboxypeptidase E)
- F13E9.11 (uncharacterized protein)
- F13H10.1 (MADF domain-containing protein)
- iglr-3 (Ig-like domain-containing protein)
- jkk-1 (Dual specificity mitogen-activated protein kinase kinase jkk-1)
- kpc-1 (Furin-like protease kpc-1)
- lev-1 (Acetylcholine receptor subunit beta-type lev-1)
- M70.3 (uncharacterized protein)
- nmy-3 (Myosin motor domain-containing protein)
- ser-7 (G-protein coupled receptors family 1 profile domain-containing protein)
- shw-1 (BTB domain-containing protein)

Genes expressed here: enriched, WBPaper00061340; WBPaper00061651 (5):
tpan-1 his-37 AH9.6 nrsn-1 pgal-1

Genes expressed here: enriched, WBPaper00061651 (13):
F27B3.6, unc-54, T13A10.64, zyx-1, kcc-2, cle-1, ctc-3, MTCE.33, unc-58, ctc-1, tent-5, T14B4.9, ctc-2

Genes expressed here: enriched, WBPaper00061651; WBPaper00065841 (23):
agr-1, B0563.6, C17E4.10, C17F4.8, C17H12.12, C34F11.5, cpx-1, F47D12.3, flp-24, gst-1, ham-1, ins-13, lim-9, magu-2, nep-21, nlp-41, nlp-52, nssp-12, nssp-19, T10E9.5, T20B3.14, unc-32, ZC449.4

Genes expressed here: enriched, WBPaper00065841 (206):
acox-1.5, acr-23, acr-6, acy-3, appg-1, B0034.5, B0041.11, best-23, C01C4.3, C01G10.6, C05B5.4, C05D10.4, C06E7.2, C07C7.1, C09E7.10, C16B8.2, C17F4.11, C17H12.3, C40H1.8, C42D4.13, C45G9.8, C48B4.13, C53C11.2, C54G4.5, cah-2,
cah-3, ceh-62, cest-26, ckr-2, cnnm-3, col-186, col-83, col-99, ctdh-1, cyp-33C2, D1005.6, D1022.9, dbd-14, dct-19, DH11.5, dhc-3, dhs-17, die-1, dmsr-3, dmsr-4, dmsr-7, drn-1, droe-4, dyc-1, E01G6.1,
eat-20, egl-36, ensh-1, F02A9.1, F02A9.7, F07G6.10, F09B9.5, F14D7.4, F14F9.8, F15D4.4, F15G9.6, F16C3.1, F18E2.15, F18E9.1, F31A3.5, F31D5.6, F35C8.9, F35D11.1, F36G3.3, F38G1.3, F40A3.6, F46F3.3, F49E10.4, F52H2.3, F53B3.5,
F54E4.4, F55C10.5, F57B1.5, F59G1.4, flp-11, flp-16, flp-21, flp-7, frpr-15, frpr-3, frpr-5, gar-1, gar-2, gar-3, gbb-2, gcy-29, glb-11, glc-4, gmap-2, gmeb-2, gnrr-5, gpa-14, gpa-2, gpa-4, H01G02.3,
H09F14.1, hic-1, hot-7, igcm-2, ilys-4, irk-2, K01A6.6, K06A4.2, K07C11.8, K07D4.4, K11E4.6, kcnl-2, kcnl-4, kle-2, lgc-27, lgc-4, lgc-54, lgc-55, lip-1, M05D6.8, M142.5, mct-6, mgl-1, mgl-3, molo-1,
mtcl-1, myo-6, nep-26, nhr-116, nhr-6, nhr-71, nlp-11, nlp-40, nlp-67, nlp-78, nlp-81, npr-29, npr-40, npr-7, nssp-11, nssp-50, nssp-64, osta-2, qui-1, R10H10.4, R12A1.3, rga-6, ric-7, scm-1, ser-3,
ser-6, siss-1, smvt-1, sol-1, sre-3, sre-6, srh-142, srh-46, srlf-5, srw-94, srx-17, srx-41, str-15, sup-12, T01B10.5, T02E9.5, T04B2.3, T05H10.1, T05H4.3, T07A9.12, T10B5.10, T10E9.4, T12A7.2, T13H5.1, T14G8.4,
T16A9.5, T19D7.5, T25B6.4, T28C12.5, tkr-1, ttc-39B, twk-11, twk-29, vab-1, VB0395L.1, vps-54, W05G11.8, Y10G11A.1, Y116A8C.44, Y116A8C.465, Y119D3B.10, Y11D7A.1, Y13C8A.4, Y37E11AL.1, Y37E11AL.15, Y37F4.7, Y39E4A.1, Y44A6D.6, Y47A7.2, Y57G11C.46,
Y62H9A.14, Y77E11A.12, ZC15.5, ZK131.11, ZK742.6, ZK813.4
